Gene set: torsion
Species: Homo sapiens
Database: Harmonizome dataset GeneRIF Biological Term Annotations
Set type: biological term
Association: gene-biological term associations from literature-supported statements describing functions of genes
Measurement: association by literature curation

Genes (8):
DYT21 DYT17 THAP1 GNAL TOR1A IL6 DEFA1 ANO3
